Organism: Saccharomyces cerevisiae S288C
Source: Saccharomyces Genome Database phenotype annotations

Genes whose perturbation gives this phenotype (2):
- REG1 (protein phosphatase regulator REG1): null, classical genetics, glucose induced endocytosis, stably localized to plasma membrane rather than internalization PMID:22249293
- ROD1 (Rod1p): null, classical genetics, glucose induced endocytosis, stably localized to plasma membrane rather than internalization PMID:22249293; reduction of function, classical genetics, glucose induced endocytosis, stably localized to plasma membrane rather than internalization PMID:22249293

Phenotype: protein/peptide distribution: abnormal (glucose)
Parent terms: is a protein/peptide distribution: abnormal
